Organism: Homo sapiens
Source: Harmonizome dataset NURSA Protein Complexes
Set type: protein complex
Association: protein-protein complex associations by identification of protein in complex recovered using IP-MS
Measurement: protein complex by immuno-precipitation followed by mass spectrometry

Genes (53):
SMARCA2, SMARCA4, ARID1B, HDAC2, HSPA9, GATAD2B, EEF1A1, ACTB, LZTR1, SMARCC2, MATR3, RBBP4, PTBP1, DDX5, CCAR2, MBD3, HSPA5, HSPA1B, SMARCD2, SMARCE1, SS18, PCBP1, CHD4, HSPD1, BCL7C,
HDAC1, NUMA1, HSPA1L, ACTL6A, SMARCD1, SOX21, LMNA, XRCC6, TARDBP, EEF1A2, H2AC8, SMARCD3, ARG1, SMARCC1, BANP, MTA2, VIM, C1orf174, MTA1, TUBB, SMARCB1, TUBA1B, GATAD2A, HSPA8, ACTC1,
HSPA6, TUBA3E, DPF2

Gene set: BL4543 (ARID1B)
